cherubism 1
Rattus norvegicus, Alliance of Genome Resources disease annotations

A cherubism that has material basis in heterozygous mutation in the SH3BP2 gene on chromosome 4p16.3.

Identifier: DOID:1856
Synonyms: CRBM; SH3BP2-RELATED DISORDER
Parent terms: is a autosomal dominant disease; is a cherubism
Evidence codes: IEA electronic annotation

Associated genes (1):
- Sh3bp2 (SH3-domain binding protein 2): implicated via orthology, IEA based on SH3BP2 (Hsa), Sh3bp2 (Mmu)
